Organism: Macaca mulatta
Source: Gene Ontology annotations
Aspect: biological process
Evidence codes: IBA biological aspect of ancestor; IEA electronic annotation

Genes annotated directly (2):
- RAD51 (RAD51 recombinase): involved in, IBA; IEA
- XRCC2 (X-ray repair cross complementing 2): involved in, IBA; IEA

Further genes annotated to more specific terms (1):
PSMC3IP

GO term: DNA strand invasion
The process in which the nucleoprotein complex (composed of the broken single-strand DNA and the recombinase) searches and identifies a region of homology in intact duplex DNA. The broken single-strand DNA displaces the like strand and forms Watson-Crick base pairs with its complement, forming a duplex in which each strand is from one of the two recombining DNA molecules.
Identifier: GO:0042148
Synonyms: Rad51-mediated strand invasion; strand invasion
Parent terms: is a DNA metabolic process; part of DNA recombination
Child terms with annotated genes: meiotic strand invasion (1)
